GO term: steroid Delta-isomerase activity
Species: Macaca mulatta
Database: Gene Ontology annotations
Description: Catalysis of the reaction: a 3-oxo-delta(5)-steroid = a 3-oxo-delta(4)-steroid.
Identifier: GO:0004769
Synonyms: steroid D-isomerase activity
Parent terms: is a intramolecular oxidoreductase activity, transposing C=C bonds
Aspect: molecular function
Evidence codes: IEA electronic annotation; ISS sequence or structural similarity

Genes annotated directly (2):
- HSD3B1 (hydroxy-delta-5-steroid dehydrogenase, 3 beta- and steroid delta-isomerase 1): enables, IEA; ISS
- HSD3B2 (hydroxy-delta-5-steroid dehydrogenase, 3 beta- and steroid delta-isomerase 2): enables, IEA
